# Pecanex family (PCNX)

Organism: Homo sapiens
Source: HGNC gene groups

References: PMID:15777640.

Members (4):
PCNX1, PCNX2, PCNX3, PCNX4

Identifier: HGNC group 2319
